Set: Leukoplakia
Species: Homo sapiens
Database: Enrichr library Rare Diseases AutoRIF Gene Lists
Set type: genes associated with a disease
Resource: https://amp.pharm.mssm.edu/geneshot/

Genes (131):
ABCG2 ABO ACD ADM AHR APC ARC ATM BAD BAX BCL2 BCR BID BIRC5 BMF BOLL C2 C3 CA9 CAD CASP3 CASP7 CASP8 CAST CCNB1
CCND1 CD14 CD163 CD19 CD1A CD274 CD34 CD4 CD44 CD68 CD83 CDK4 CDKN1A CDKN1B CDKN2A CEACAM5 CIC CKAP4 CXCL12 CYP1A1 CYP1B1 CYP2E1 DCC DEFB1 DEFB4A
DKC1 EGF EGFR EPCAM ERBB2 ERCC2 FAS FOXP3 GAL GALE GAN GP5 GP6 GSTM1 GSTM3 GSTP1 GSTT1 HBD HGD HGF HIF1A HMOX1 HP HPR IDE
IL10 ITCH KIT KRT13 KRT6A KY LAT LPL MAK MALL MARCO MDM2 MGMT MKI67 MLH1 MMP9 MSC MVD MYC NHP2 NME1 NODAL NOP10 NOTCH1 NUCLEOLIN
PAH PALM PCNA PDPN PIP PML PRC1 PRDM1 PTEN PTGS2 RARS1 REN RTEL1 S100A7 SCD SMAD2 SMAD3 SMAD4 SRI STAT3 TARS1 TERT TG TGFB1 TINF2
TNF TP53 TP63 UBC VIT XRCC1
